microRNA set: DRG1
Species: Homo sapiens
Database: miEAA, miRTarBase mature

microRNAs (23):
- hsa-miR-1226-5p
- hsa-miR-3125
- hsa-miR-3158-5p
- hsa-miR-3202
- hsa-miR-34a-5p
- hsa-miR-3616-3p
- hsa-miR-3916
- hsa-miR-4436b-3p
- hsa-miR-4476
- hsa-miR-455-5p
- hsa-miR-4632-5p
- hsa-miR-4721
- hsa-miR-605-5p
- hsa-miR-615-3p
- hsa-miR-6735-5p
- hsa-miR-6757-5p
- hsa-miR-6758-5p
- hsa-miR-6856-5p
- hsa-miR-6859-5p
- hsa-miR-6876-5p
- hsa-miR-6879-5p
- hsa-miR-7515
- hsa-miR-7843-5p
